# WASF3

Organism: Homo sapiens
Source: Harmonizome dataset Pathway Commons Protein-Protein Interactions
Set type: interacting protein
Association: protein-protein associations from low-throughput or high-throughput protein-protein interaction data
Measurement: association by data aggregation

WAS protein family, member 3. This gene encodes a member of the Wiskott-Aldrich syndrome protein family. The gene product is a protein that forms a multiprotein complex that links receptor kinases and actin. Binding to actin occurs through a C-terminal verprolin homology domain in all family members. The multiprotein complex serves to tranduce signals that involve changes in cell shape, motility or function. A pseudogene of this gene have been defined on chromosome 6. Alternative splicing results in multiple transcript variants [provided by RefSeq, May 2014] (NCBI Entrez Gene Database, 10810)

Genes (148):
- ABL1 (ABL proto-oncogene 1, non-receptor tyrosine kinase)
- ACTB (actin beta)
- ACTR3 (actin related protein 3)
- AXL (AXL receptor tyrosine kinase)
- B2M (beta-2-microglobulin)
- BCR (BCR activator of RhoGEF and GTPase)
- BTC (betacellulin)
- CAMK2D (calcium/calmodulin dependent protein kinase II delta)
- CD19 (CD19 molecule)
- CD247 (CD247 molecule)
- CD28 (CD28 molecule)
- CD3G (CD3 gamma subunit of T-cell receptor complex)
- CD80 (CD80 molecule)
- CD86 (CD86 molecule)
- CDC37 (cell division cycle 37, HSP90 cochaperone)
- CEP43 (centrosomal protein 43)
- CNTRL (centriolin)
- CPSF6 (cleavage and polyadenylation specific factor 6)
- CUX1 (cut like homeobox 1)
- EGF (epidermal growth factor)
- EGFR (epidermal growth factor receptor)
- ERBB2 (erb-b2 receptor tyrosine kinase 2)
- ERBB3 (erb-b2 receptor tyrosine kinase 3)
- ERBB4 (erb-b2 receptor tyrosine kinase 4)
- EREG (epiregulin)
- FCGR1A (Fc gamma receptor Ia)
- FCGR2A (Fc gamma receptor IIa)
- FCGR3A (Fc gamma receptor IIIa)
- FGF1 (fibroblast growth factor 1)
- FGF10 (fibroblast growth factor 10)
- FGF16 (fibroblast growth factor 16)
- FGF17 (fibroblast growth factor 17)
- FGF18 (fibroblast growth factor 18)
- FGF19 (fibroblast growth factor 19)
- FGF2 (fibroblast growth factor 2)
- FGF20 (fibroblast growth factor 20)
- FGF22 (fibroblast growth factor 22)
- FGF23 (fibroblast growth factor 23)
- FGF3 (fibroblast growth factor 3)
- FGF4 (fibroblast growth factor 4)
- FGF5 (fibroblast growth factor 5)
- FGF6 (fibroblast growth factor 6)
- FGF7 (fibroblast growth factor 7)
- FGF8 (fibroblast growth factor 8)
- FGF9 (fibroblast growth factor 9)
- FGFR1 (fibroblast growth factor receptor 1)
- FGFR1OP2 (FGFR1 oncogene partner 2)
- FGFR2 (fibroblast growth factor receptor 2)
- FGFR3 (fibroblast growth factor receptor 3)
- FGFR4 (fibroblast growth factor receptor 4)
- FRS2 (fibroblast growth factor receptor substrate 2)
- FYN (FYN proto-oncogene, Src family tyrosine kinase)
- GAB1 (GRB2 associated binding protein 1)
- GAB2 (GRB2 associated binding protein 2)
- GNB1 (G protein subunit beta 1)
- GNB2 (G protein subunit beta 2)
- GNB3 (G protein subunit beta 3)
- GNB4 (G protein subunit beta 4)
- GNB5 (G protein subunit beta 5)
- GNG10 (G protein subunit gamma 10)
- GNG11 (G protein subunit gamma 11)
- GNG12 (G protein subunit gamma 12)
- GNG13 (G protein subunit gamma 13)
- GNG2 (G protein subunit gamma 2)
- GNG3 (G protein subunit gamma 3)
- GNG4 (G protein subunit gamma 4)
- GNG5 (G protein subunit gamma 5)
- GNG7 (G protein subunit gamma 7)
- GNG8 (G protein subunit gamma 8)
- GNGT1 (G protein subunit gamma transducin 1)
- GNGT2 (G protein subunit gamma transducin 2)
- GRB2 (growth factor receptor bound protein 2)
- HBEGF (heparin binding EGF like growth factor)
- HLA-E (major histocompatibility complex, class I, E)
- HNF4A (hepatocyte nuclear factor 4 alpha)
- HSP90AA1 (heat shock protein 90 alpha family class A member 1)
- IGHG1 (immunoglobulin heavy constant gamma 1 (G1m marker))
- IGHG2 (immunoglobulin heavy constant gamma 2 (G2m marker))
- IGHG3 (immunoglobulin heavy constant gamma 3 (G3m marker))
- IGHG4 (immunoglobulin heavy constant gamma 4 (G4m marker))
- IGKC (immunoglobulin kappa constant)
- IGKV1-5 (immunoglobulin kappa variable 1-5)
- IGKV4-1 (immunoglobulin kappa variable 4-1)
- IGLC1 (immunoglobulin lambda constant 1)
- IGLC2 (immunoglobulin lambda constant 2)
- IGLC3 (immunoglobulin lambda constant 3 (Kern-Oz+ marker))
- IGLC6 (immunoglobulin lambda constant 6)
- INPP5D (inositol polyphosphate-5-phosphatase D)
- INPP5J (inositol polyphosphate-5-phosphatase J)
- INPP5K (inositol polyphosphate-5-phosphatase K)
- INPPL1 (inositol polyphosphate phosphatase like 1)
- IRS1 (insulin receptor substrate 1)
- IRS2 (insulin receptor substrate 2)
- KDR (kinase insert domain receptor)
- KIT (KIT proto-oncogene, receptor tyrosine kinase)
- KITLG (KIT ligand)
- KL (klotho)
- KLB (klotho beta)
- KLRC2 (killer cell lectin like receptor C2)
- KLRD1 (killer cell lectin like receptor D1)
- KLRK1 (killer cell lectin like receptor K1)
- LAT2 (linker for activation of T cells family member 2)
- LCK (LCK proto-oncogene, Src family tyrosine kinase)
- LRRFIP1 (LRR binding FLII interacting protein 1)
- MAPK1 (mitogen-activated protein kinase 1)
- MAPK3 (mitogen-activated protein kinase 3)
- MYO18A (myosin XVIIIA)
- NRG1 (neuregulin 1)
- NRG2 (neuregulin 2)
- NRG3 (neuregulin 3)
- NRG4 (neuregulin 4)
- PDGFA (platelet derived growth factor subunit A)
- PDGFB (platelet derived growth factor subunit B)
- PDGFRA (platelet derived growth factor receptor alpha)
- PDGFRB (platelet derived growth factor receptor beta)
- PIK3AP1 (phosphoinositide-3-kinase adaptor protein 1)
- PIK3C2A (phosphatidylinositol-4-phosphate 3-kinase catalytic subunit type 2 alpha)
- PIK3C2B (phosphatidylinositol-4-phosphate 3-kinase catalytic subunit type 2 beta)
- PIK3C2G (phosphatidylinositol-4-phosphate 3-kinase catalytic subunit type 2 gamma)
- PIK3CA (phosphatidylinositol-4,5-bisphosphate 3-kinase catalytic subunit alpha)
- PIK3CB (phosphatidylinositol-4,5-bisphosphate 3-kinase catalytic subunit beta)
- PIK3CD (phosphatidylinositol-4,5-bisphosphate 3-kinase catalytic subunit delta)
- PIK3CG (phosphatidylinositol-4,5-bisphosphate 3-kinase catalytic subunit gamma)
- PIK3R1 (phosphoinositide-3-kinase regulatory subunit 1)
- PIK3R2 (phosphoinositide-3-kinase regulatory subunit 2)
- PIK3R3 (phosphoinositide-3-kinase regulatory subunit 3)
- PIK3R5 (phosphoinositide-3-kinase regulatory subunit 5)
- PIK3R6 (phosphoinositide-3-kinase regulatory subunit 6)
- PIP4K2A (phosphatidylinositol-5-phosphate 4-kinase type 2 alpha)
- PIP4K2B (phosphatidylinositol-5-phosphate 4-kinase type 2 beta)
- PIP5K1A (phosphatidylinositol-4-phosphate 5-kinase type 1 alpha)
- PIP5K1B (phosphatidylinositol-4-phosphate 5-kinase type 1 beta)
- PIP5K1C (phosphatidylinositol-4-phosphate 5-kinase type 1 gamma)
- PTPN11 (protein tyrosine phosphatase non-receptor type 11)
- RYK (receptor like tyrosine kinase)
- SH2D2A (SH2 domain containing 2A)
- SHC1 (SHC adaptor protein 1)
- SOS1 (SOS Ras/Rac guanine nucleotide exchange factor 1)
- SRC (SRC proto-oncogene, non-receptor tyrosine kinase)
- SYK (spleen associated tyrosine kinase)
- TRAT1 (T cell receptor associated transmembrane adaptor 1)
- TREM2 (triggering receptor expressed on myeloid cells 2)
- TRIM24 (tripartite motif containing 24)
- TYROBP (transmembrane immune signaling adaptor TYROBP)
- UBC (ubiquitin C)
- VAV1 (vav guanine nucleotide exchange factor 1)
- VEGFA (vascular endothelial growth factor A)
- ZMYM2 (zinc finger MYM-type containing 2)

Link: http://www.ncbi.nlm.nih.gov/gene/10810
